# GTEx Skin 20-29 vs 60-69

Organism: Homo sapiens
Source: Harmonizome dataset GTEx Tissue-Specific Aging Signatures
Set type: tissue sample
Association: gene-tissue sample associations by differential expression of gene across tissue samples
Measurement: gene expression by RNA-seq

aging signature described by "GTEx [Tissue] [Background Age] vs [Sample Age]" (Genotype Tissue Expression)

Increased expression (250):
UBA7, B2M, PCYOX1L, BTN2A2, DZIP1L, TSNAX, POLG2, IL15, SCN2A, PCDHB2, SCAT2, TMEM68, LOC101927245, ZNF627, ETNK1, ZNF160, SHANK1, ZC2HC1A, PSMB9, BTN2A1, BTN3A1, CEP44, SDHAF4, HELQ, STAB2,
LMO3, ZNF429, MTF2, SLC12A4, TBC1D32, ANXA2R-AS1, SLC25A40, WDPCP, KRABD5, CARD11, LINC-PINT, COL13A1, SLC9B1, TRAF5, RTP4, VEZT, CD47, GRIK2, H2AC20, APOBEC3D, FUNDC1, ZNF610, BHMT2, TTC33, MMP11,
PRRT2, CADM3, DDIT3, IPMK, C12orf76, ZNF519, ZNF680, PTBP2, PARP14, PYHIN1, SPATS2, TASP1, ATG10, ZBTB25, PHF3, CD27-AS1, MICA, BTN3A3, ZNF230, ABHD18, ATP23, HOTAIRM1, PRMT9, FBXO8, DCK,
SPOPL, UBE2W, GPATCH2, RSRC2, LNPK, PIBF1, ANXA2R, ZNF550, EYA4, NPHP3, ADPRM, ARID4B, MRGPRF-AS1, LRRC2, UPF3A, GBP1, PIAS2, PSMB10, TTC21B, HLA-F-AS1, CLEC2B, CHMP5, RAPGEF6, SLC2A3, LRRCC1,
ACAD11, BBS4, CRBN, DDX60, EXOC1, IDI1, TENT2, CLDN18, LMCD1-AS1, POC5, SLC43A1, MBNL1, C5orf34, ABHD10, ZNF430, ZNF487, MAPKAPK5-AS1, ABCD4, MDP1, RPS9P4, PEX2, PCOLCE-AS1, ZMYM5, SPATA7, SCP2,
PHOSPHO2, ZNF563, YEATS4, PSMD10, SCOC, KATNBL1, LIX1L-AS1, CASP8, WSB1, FBXO38, PTPRS, PCDHB3, COPZ2, RNF111, STYX, MIPOL1, CCDC28A, RADX, COX6C, PPFIA2, FRA10AC1, ZNF564, ENTPD3-AS1, ZNF624, MORC4,
SEC22A, FLVCR1, ZNF17, ZBED8L, ZNF184, ZNF766, ANAPC10, VAMP4, MICU2, FBXO4, FBXO48, TNFSF14, RPL34, C4orf33, DPH6, IMMP1L, SNX16, ZUP1, NTM, COA1, CD40, IFT74, ZKSCAN2-DT, LUM, TNFAIP2,
AKAP7, GNG12-AS1, HCFC2, BBOF1, LINC00327, PPP3CC, MLLT10, GEMIN2, ARFIP1, TVP23C, CD27, CMAS, PHIP, PPP3CB-AS1, ZNF841, COL16A1, CDHR3, SCML1, ZNF280D, PNRC2, SLC35A3, KLHL28, EEF1AKMT2, MCEE, NAPB,
SLC25A43, LOC100130691, CTDSPL2, ZKSCAN3, SAMD3, TCF4, RBP5, IFI44, LANCL1, ZNF25, C8orf34, LY6G5C, CEP131, CDC37L1, HNRNPA3P9, ITGB2-AS1, NTAN1P2, OPTN, PRR29, LCAT, ZFP36L2, CLK2, INTS2, SLC25A30, CCDC40,
ERCC5, GALNT14, MICALL2, MOB1B, KRT8P33, TIGD1, SNORA27, LINC02854, SPAG16, CTBS, APPL1, RPL17P18, MSH5, HMGB2, HK2-DT, OSGEP, ANKAR, TRMT13, ASB3, BTN3A2, AGA, BLOC1S5, TAMM41, TMEM161B, PTPN23-DT

Decreased expression (250):
DNAJC5, ADIPOR2, KLF13, IP6K1, POLDIP3, KLHDC10, HIF1AN, ATP13A2, AMER1, ATG9A, KLHL21, CYB561D1, ZBTB39, NSD1, LETM1, WASF2, TBC1D13, TIGD5, ZNF740, AMOTL1, EDC3, PCNX3, VAPB, SOCS7, NPLOC4,
DMAC2, SSU72, PDPK1, EXTL3, HERC2, MTF1, RBM15B, COG8, HUWE1, RGP1, HECTD1, ILRUN, AP5B1, GSK3B, ATXN7L3, UCK1, SPRING1, PTPA, DEF8, DANCR, PSKH1, GPR107, SLC25A44, CDC42EP4, TMEM127,
GMEB2, KIF1C, POLR3H, ATG13, SLC38A1, OPA3, MAFG, DCAF11, AGO2, NAA60, SLC19A3, MTOR, FAM168B, SPATA2L, BAHD1, SLC7A5, UBL4A, STIMATE, EXOC7, SENP3, NIBAN2, ZNF48, LINC01963, UNC119B, UBN1,
IQCE, BEND3, NR2F6, MGAT5, GRB2, ZNF562, THAP4, GOSR1, SNX30, FOXK1, YY1, ZNF778, BLTP2, SLC39A9, FIZ1, PRKAR2A, CRKL, DSTYK, HMOX2, FASN, USF3, CHD4, ZBED4, AAR2, RNF216,
XYLT1, THAP11, CENPB, NADK, FITM2, LIPE, SKI, PLAGL2, ECI1, WDR5, NCBP2AS2, CD2BP2, DDA1, FASTKD5, TBC1D14, ALX4, PRR14L, SPATA2, TMEM164, WIPF2, ARG2, SLC35A4, MUL1, ATXN1L, RPTOR,
SAP30L, TWNK, ACACA, DAG1, GID8, RETREG2, CBX2, MAPKAPK2, MFHAS1, IKZF4, CSNK1D, FBXW2, PSPN, EIF4EBP2, ABHD12, FURIN, IRGQ, UBE2J2, UNC5B, ARF3, ADGRL2, JMJD4, FAM53B, KIAA0232, INTS5,
MIEN1, CSK, RABL6, KLF16, IRF2BPL, CLCN7, CLPTM1, SLC31A1, ASB13, MBD3, TMEM129, TATDN2, TBC1D10B, CDC42BPB, POMGNT2, PNPLA2, ATP6V1B2, DUSP3, TUSC2, TIMP4, MAPKAPK3, ZBED3, ADNP, KIF1B, PYGB,
VPS37B, ITPK1, ATMIN, TXLNA, ALKBH5, SAR1B, ZNHIT2, HIRA, LRP10, ZNF549, HACL2, AKT2, BCL2L2, TES, FAM174C, VPS4A, MTARC1, TJP1, SFT2D2, SMCR8, RTL10, MFSD12, UBIAD1, MGRN1, NPRL3,
LRRC8A, BTBD7, NIM1K, ACVR1C, NDST1, CDK5R1, NMT1, ZNF592, ANKRD53, ZNF629, SCYL1, OGDH, YKT6, GTPBP6, MOV10L1, CAPN15, AFF2, PDE3B, TFIP11, ERC1, DGCR8, IPO13, JMJD8, G0S2, TG,
TADA2B, MIEF1, JPT2, RALGAPB, TSSC4, AGPAT3, AGAP1, MRPL49, SNX11, SGK1, ZNF768, AHNAK, TECPR2, ADRM1, IL17RA, LSS, PLEKHM3, HARS1, TST, ARHGEF18, CHP1, MRPS2, DHX32, ABCB6, LRRC47
